PMC6097464 SF6
Homo sapiens, Enrichr library PFOCR Pathways 2023

Study: PMC6097464
Set type: genes read from a pathway figure of a published paper
Resource: https://pfocr.wikipathways.org/

Genes (19):
- CACNG4 (calcium voltage-gated channel auxiliary subunit gamma 4)
- DUSP10 (dual specificity phosphatase 10)
- DUSP14 (dual specificity phosphatase 14)
- EGFR (epidermal growth factor receptor)
- FGF20 (fibroblast growth factor 20)
- FGFR2 (fibroblast growth factor receptor 2)
- FLNA (filamin A)
- IKBKG (inhibitor of nuclear factor kappa B kinase regulatory subunit gamma)
- MAX (MYC associated transcriptional regulator X)
- MPI (mannose phosphate isomerase)
- NAT1 (N-acetyltransferase 1)
- NAT2 (N-acetyltransferase 2)
- NFATC2 (nuclear factor of activated T cells 2)
- PRKCA (protein kinase C alpha)
- RELB (RELB proto-oncogene, NF-kB subunit)
- RRAS (RAS related)
- TGFB1 (transforming growth factor beta 1)
- TGFB2 (transforming growth factor beta 2)
- TNF (tumor necrosis factor)
